ICD10:C6
Homo sapiens, DISEASES (Jensen lab), knowledge channel; confidence from 1 to 5

Genes annotated directly (2):
- SAA2 (serum amyloid A2): confidence 4, AmyCo
- SAA1 (serum amyloid A1): confidence 4, AmyCo

Genes annotated directly: confidence 5, MedlinePlus (70):
- CDKN2A (cyclin dependent kinase inhibitor 2A)
- EHBP1 (EH domain binding protein 1)
- EP300 (EP300 lysine acetyltransferase)
- ERBB2 (erb-b2 receptor tyrosine kinase 2)
- CREBBP (CREB binding lysine acetyltransferase)
- EPHB2 (EPH receptor B2)
- H19 (H19 imprinted maternally expressed transcript)
- ATM (ATM serine/threonine kinase)
- PCNT (pericentrin)
- PLXNB1 (plexin B1)
- HNF1B (HNF1 homeobox B)
- CDH1 (cadherin 1)
- KMT2D (lysine methyltransferase 2D)
- ITGA6 (integrin subunit alpha 6)
- PIK3CA (phosphatidylinositol-4,5-bisphosphate 3-kinase catalytic subunit alpha)
- RAF1 (Raf-1 proto-oncogene, serine/threonine kinase)
- EZH2 (enhancer of zeste 2 polycomb repressive complex 2 subunit)
- BRCA2 (BRCA2 DNA repair associated)
- MYCN (MYCN proto-oncogene, bHLH transcription factor)
- WRN (WRN RecQ like helicase)
- ELAC2 (elaC ribonuclease Z 2)
- KLF6 (KLF transcription factor 6)
- CD82 (CD82 molecule)
- GNMT (glycine N-methyltransferase)
- AR (androgen receptor)
- CTNNB1 (catenin beta 1)
- AMER1 (APC membrane recruitment protein 1)
- MAD1L1 (mitotic arrest deficient 1 like 1)
- CCNE1 (cyclin E1)
- REST (RE1 silencing transcription factor)
- KMT2A (lysine methyltransferase 2A)
- RB1 (RB transcriptional corepressor 1)
- MDM2 (MDM2 proto-oncogene)
- DROSHA (drosha ribonuclease III)
- SRD5A2 (steroid 5 alpha-reductase 2)
- KMT2B (lysine methyltransferase 2B)
- HRAS (HRas proto-oncogene, GTPase)
- LRP2 (LDL receptor related protein 2)
- FGFR2 (fibroblast growth factor receptor 2)
- NBN (nibrin)
- MSR1 (macrophage scavenger receptor 1)
- TP53 (tumor protein p53)
- SPTAN1 (spectrin alpha, non-erythrocytic 1)
- MXI1 (MAX interactor 1, dimerization protein)
- HOXB13 (homeobox B13)
- ZFHX3 (zinc finger homeobox 3)
- MED12 (mediator complex subunit 12)
- STAT3 (signal transducer and activator of transcription 3)
- RAC1 (Rac family small GTPase 1)
- DGCR8 (DGCR8 microprocessor complex subunit)
- FGFR4 (fibroblast growth factor receptor 4)
- KDM6A (lysine demethylase 6A)
- WT1 (WT1 transcription factor)
- TGFBR1 (transforming growth factor beta receptor 1)
- CDKN1A (cyclin dependent kinase inhibitor 1A)
- BRCA1 (BRCA1 DNA repair associated)
- FAT1 (FAT atypical cadherin 1)
- FGFR3 (fibroblast growth factor receptor 3)
- MSMB (microseminoprotein beta)
- KMT2C (lysine methyltransferase 2C)
- RNASEL (ribonuclease L)
- IGF2 (insulin like growth factor 2)
- RHOB (ras homolog family member B)
- POU6F2 (POU class 6 homeobox 2)
- PTEN (phosphatase and tensin homolog)
- CHEK2 (checkpoint kinase 2)
- ARID1A (AT-rich interaction domain 1A)
- ELF3 (E74 like ETS transcription factor 3)
- STAG2 (STAG2 cohesin complex component)
- AADAC (arylacetamide deacetylase)
